Organism: Homo sapiens
Source: miEAA, miRTarBase mature

microRNAs (2):
- hsa-miR-4279
- hsa-miR-7112-5p

microRNA set: NUDT16L1
